Compound: Kinome_1967
Species: Homo sapiens
Database: DSigDB
Evidence: kinase inhibitor profiling, Roche panel

Targets (1):
- CSNK1D (casein kinase 1 delta): Ki 7.94328 nM
